Organism: Mus musculus
Source: miEAA, miRPathDB GO Biological process mature

microRNAs (12):
- mmu-miR-100-3p
- mmu-miR-133b-3p
- mmu-miR-186-5p
- mmu-miR-1932
- mmu-miR-206-3p
- mmu-miR-3080-3p
- mmu-miR-369-5p
- mmu-miR-450a-5p
- mmu-miR-511-5p
- mmu-miR-532-5p
- mmu-miR-7085-3p
- mmu-miR-713

microRNA set: regulation of RNA metabolic process
